transepithelial ammonium transport
Bos taurus, Gene Ontology annotations

The directed movement of ammonium ions from one side of an epithelium to the other.

Identifier: GO:0070634
Parent terms: is a transepithelial transport; is a nitrogen compound transport
Aspect: biological process
Evidence codes: IEA electronic annotation

Genes annotated directly: involved in, IEA (4):
- RHBG (Rh family B glycoprotein)
- RHCG (Rh family C glycoprotein)
- SLC12A2 (solute carrier family 12 member 2)
- SLC9A4 (solute carrier family 9 member A4)
